Bartter disease
Homo sapiens, Rat Genome Database disease ontology annotations

A group of disorders caused by defective salt reabsorption in the ascending LOOP OF HENLE. It is characterized by severe salt-wasting, HYPOKALEMIA; HYPERCALCIURIA; metabolic ALKALOSIS, and hyper-reninemic HYPERALDOSTERONISM without HYPERTENSION. There are several subtypes including ones due to mutations in the renal specific SODIUM-POTASSIUM-CHLORIDE SYMPORTERS.

Identifier: DOID:445
Synonyms: aldosteronism with hyperplasia of the adrenal cortex; Bartter's Disease; Bartter's syndrome; Bartters Disease; Bartters syndrome; Bartter syndrome
Parent terms: is a monogenic disease; is a syndrome; is a primary hyperaldosteronism; is a renal tubular transport disease
Child terms with annotated genes: Bartter disease type 1 (1); Bartter disease type 2 (1); Bartter disease type 3 (2); Bartter disease type 4A (1); Bartter disease type 4b (3); Bartter disease type 5 (1); Autosomal Dominant Hypocalcemia, with Bartter Syndrome (1)
Evidence codes: EXP inferred from experiment; IAGP association of genotype and phenotype; ISS sequence or structural similarity

Genes annotated directly (7):
- KCNJ1 (potassium inwardly rectifying channel subfamily J member 1): EXP from CTD PMID:10561751; IAGP from ClinVar; IAGP from ClinVar PMID:10611379; 2 more
- CLCNKB (chloride voltage-gated channel Kb): EXP from CTD PMID:10561751; IAGP from ClinVar; IAGP from ClinVar PMID:10831588; 6 more
- SLC12A3 (solute carrier family 12 member 3): IAGP from ClinVar; IAGP from ClinVar PMID:16199547; IAGP from ClinVar PMID:20848653; 1 more
- BSND (barttin CLCNK type accessory subunit beta): IAGP from ClinVar; IAGP from ClinVar PMID:11687798; IAGP PMID:11687798; 8 more
- CASR (calcium sensing receptor): IAGP from ClinVar
- REN (renin): EXP from CTD PMID:15976003
- SLC12A1 (solute carrier family 12 member 1): EXP from CTD PMID:10561751; IAGP from ClinVar; IAGP from ClinVar PMID:16199547; 4 more

Further genes annotated to more specific terms (2):
- CLCNKA (chloride voltage-gated channel Ka)
- MAGED2 (MAGE family member D2)
